Organism: Homo sapiens
Source: miEAA, NPInter mature

microRNAs (1):
hsa-miR-129-5p

microRNA set: RP1-89D4.1
